Phenotype: explosive cytokinetic cell separation resulting in vegetative cell lysis
Species: Schizosaccharomyces pombe
Database: PomBase single-locus phenotype annotations
Description: A cellular process phenotype observed in the vegetative growth phase of the life cycle in which cell separation is instantaneous and asymmetrical, with a ripped primary septum. Explosive cell separation takes a few seconds (rather than 5-6 minutes as in wild type) and involves asymmetrical degradation and/or breakage of the septum edging followed by an abrupt tear of a weak primary septum and an instantaneous curvature of the secondary septum.
Identifier: FYPO:0003213
Synonyms: side-explosive cell separation
Parent terms: is a abnormal cell separation after cytokinesis

Genes whose perturbation gives this phenotype (8):
- ags1 (cell wall alpha-1,3-glucan synthase Ags1): ags1+ (wild_type, Overexpression, cell growth assay) PMID:10087262; ags1+ (wild_type, Knockdown, microscopy) PMID:22891259
- cdc14 (SIN component Cdc14): cdc14-SE2 (amino_acid_mutation, Not assayed or wild type, microscopy) PMID:38989013
- mor2 (morphogenesis protein Mor2): nak1-mor2 (fusion_or_chimera, Ectopic, cell growth assay) PMID:34523683
- pmr1 (P-type calcium transport ATPase Pmr1): pmr1delta (deletion, microscopy) PMID:33175606
- spn1 (septin Spn1): spn1delta (deletion, cell growth assay) PMID:41171630
- spn4 (septin Spn4): spn4delta (deletion, cell growth assay) PMID:41171630
- trs120 (TRAPP complex subunit Trs120): trs120-M1 (nucleotide_mutation, Not assayed or wild type, cell growth assay) PMID:41171630
- ync13 (Munc family exocytic/endocytic regulator Ync13): ync13delta (deletion, microscopy) PMID:41144523
